diabetes mellitus type ii; diabetes mellitus, type 2; diabetic retinopathy
Homo sapiens, Harmonizome dataset GAD Gene-Disease Associations

disease cluster belonging to disease group metabolic (Genetic Association Database)

Set type: disease
Association: gene-disease associations curated from genetic association studies
Measurement: genetic association by data aggregation from genome-wide association and other genetic association studies

Genes (10):
ICAM1 VEGFA HFE TNF HTRA1 AKR1B1 NOS3 SERPINF1 LTA EPO
